# Nonproliferative diabetic retinopathy

Organism: Homo sapiens
Source: Enrichr library DisGeNET
Set type: genes associated with a disease
Resource: https://www.disgenet.org

Genes (10):
SDHB, CHN2, RBP3, GFER, ACE, VEGFA, AKR1A1, KMT2D, SDS, SARDH
